# Gitelman syndrome

Organism: Homo sapiens
Source: Enrichr library Rare Diseases AutoRIF ARCHS4 Predictions
Set type: genes associated with a disease
Resource: https://amp.pharm.mssm.edu/geneshot/

Genes (200):
A1CF, AADAC, ACADVL, ACOX1, ACSL5, ACSM2B, ACY1, ADH1C, AGXT2, AKR7A3, ALDH2, ALDH4A1, ALDOB, AMN, ANPEP, AOC1, APOC3, AQP2, ARHGEF12, ATP1A1, ATP8B1, BHMT, BHMT2, BTNL3, BTNL8,
C1orf115, C1RL, C2, C4A, C6, CCL15-CCL14, CDH16, CDH17, CDHR2, CDHR5, CES2, CFB, CGN, CHP2, CLCA1, CLCNKA, CLCNKB, CLMN, CLRN3, COBLL1, CPO, CREB3L3, CRYL1, CTNND1, CUBN,
CYP2C18, CYP2J2, CYP4A11, CYP4F12, CYP4F2, CYS1, DGAT1, DPEP1, DPYS, ECHDC2, EGF, EHHADH, ENPEP, ENTPD5, ENTPD8, EPB41L4B, EPCAM, EPHX1, EPHX2, EPS8L2, EPS8L3, F11R, FABP1, FABP2, FCGBP,
FMO5, G6PC1, GATM, GBA3, GJB1, GLYAT, GNA11, GPA33, GPT, GSTA1, GUCA2A, GUCA2B, GUCY2C, H6PD, HAO2, HGD, HHLA2, HKDC1, HNF4A, HPGD, HPN, HSD11B2, IL13RA1, ISX, ITM2B,
KCNJ1, KCNJ16, KHK, KIAA1671, KIF13B, KNG1, KRT20, LGALS4, MAOA, MAOB, MEP1A, MEP1B, MGAT4B, MISP, MLXIPL, MOGAT2, MST1, MST1L, MTARC2, MTTP, MUC13, MUC3A, MYH14, MYO1A, MYO1D,
MYO5B, NAT2, NAT8, NHERF4, NR1H4, NR1I2, NUCB1, OTC, PAH, PBLD, PCK1, PCK2, PDZK1, PHGR1, PKHD1, PLB1, PLEKHG6, PLS1, POR, PRAP1, PRR15L, PTPRH, RBM47, SDCBP2, SEC16B,
SELENOP, SERPINA1, SI, SLC10A2, SLC12A1, SLC13A1, SLC13A2, SLC15A1, SLC17A1, SLC17A4, SLC22A12, SLC22A6, SLC22A8, SLC23A1, SLC28A1, SLC2A2, SLC34A1, SLC39A5, SLC3A1, SLC46A3, SLC51B, SLC5A1, SLC5A12, SLC5A9, SLC6A19,
SLC9A3, TGOLN2, TJP2, TMBIM1, TMEM127, TMEM176A, TMEM37, TMEM72, TMEM82, TMIGD1, TMT1A, TPCN1, TSPAN8, UGT1A9, UGT2A3, UGT2B7, UMOD, UNC5CL, USH1C, VIL1, VNN1, WDR72, XPNPEP2, ZG16, ZSWIM8
